Organism: Candida parapsilosis CDC317
Source: Gene Ontology annotations
Aspect: molecular function
Evidence codes: IEA electronic annotation

Genes annotated directly (3):
- CPAR2_700760 (exosome catalytic subunit): enables, IEA
- RRP6 (exosome nuclease subunit): enables, IEA
- CPAR2_703690 (ATP-dependent RNA helicase): contributes to, IEA

Further genes annotated to more specific terms (3):
- CCR4 (CCR4-NOT core exoribonuclease subunit)
- CPAR2_206930 (decapping nuclease)
- POP2 (CCR4-NOT core DEDD family RNase subunit)

GO term: RNA exonuclease activity
Catalysis of the sequential cleavage of mononucleotides from a free 5' or 3' terminus of an RNA molecule.
Identifier: GO:0004532
Synonyms: exoribonuclease activity
Parent terms: is a exonuclease activity; is a RNA nuclease activity
Child terms with annotated genes: RNA exonuclease activity, producing 5'-phosphomonoesters (2); 5'-hydroxyl dinucleotide hydrolase activity (1)
